Charge Syndrome
Homo sapiens, Harmonizome dataset DisGeNET Gene-Disease Associations

A syndrome that is acterized by a pattern of congenital anomalies including choanal atresia and malformations of the heart, inner ear, and retina. (Human Disease Ontology, DOID_0050834)

Link: https://www.disgenet.org/browser/0/1/0/C0265354
Set type: disease
Association: gene-disease associations curated from genetic association studies
Measurement: genetic association by data aggregation from genome-wide association and other genetic association studies

Genes (48):
CHDH, NRXN1, FOXN1, MBD2, FAM124B, PECAM1, IL6, SOX2, TCHP, KMT2D, SALL4, SMARCA4, ZNF385B, SMARCA2, FOXE1, GLUD1, BRD2, SEMA3A, WASHC5, CHD8, KCNQ2, STATH, GADL1, CHD2, SLC12A3,
CHD7, ZIC1, GALNT3, MTG1, TP53, SOD1, FGF8, LEP, PAX2, KDM2B, VIP, NR0B1, AZIN2, AFF2, COA1, SEMA3E, IGFALS, SMARCA1, RERE, SCN2A, FMR1, CAPRIN1, ARB2A
